von Willebrand's disease
Mus musculus, Rat Genome Database disease ontology annotations

A hemophilia that is a hereditary abnormality which slows the blood clotting process. It arises from a qualitative or quantitative deficiency of von Willebrand factor (vWF), a multimeric protein that is required for platelet adhesion.

Identifier: DOID:12531
Synonyms: Angiohemophilia; angiohemophilias; HEREDITARY VON WILLEBRAND DISEASE; Vascular Hemophilia; Vascular Hemophilias; vascular pseudohemophilia
Parent terms: is a hemophilia; is a blood platelet disease; is a Inherited Blood Coagulation Disease; is a Coagulation Protein Disorders
Child terms with annotated genes: von Willebrand's disease 1 (5); von Willebrand's disease 2 (3); von Willebrand's disease 3 (1); platelet-type bleeding disorder 3 (1); Von Willebrand Factor, Deficiency (1)
Evidence codes: IAGP association of genotype and phenotype; ISO sequence orthology

Genes annotated directly (3):
- F3 (coagulation factor III, tissue factor): ISO PMID:4546024
- Tubb1 (tubulin, beta 1 class VI): ISO from ClinVar PMID:25741868
- Vwf (Von Willebrand factor): IAGP from MouseDO; ISO from ClinVar PMID:10669167; ISO from GAD PMID:15118671; 1 more | treatment, ISO PMID:26239086

Further genes annotated to more specific terms (6):
Cdh15 F8 Gp1ba Itga2 Itga2b Plat
